Organism: Homo sapiens
Source: Harmonizome dataset HMDB Metabolites of Enzymes
Set type: metabolite
Association: protein-metabolite associations by manual literature curation
Measurement: association by literature curation

Genes (34):
- APOA1 (apolipoprotein A1)
- APOA4 (apolipoprotein A4)
- APOA5 (apolipoprotein A5)
- APOB (apolipoprotein B)
- APOC3 (apolipoprotein C3)
- APOE (apolipoprotein E)
- CD36 (CD36 molecule (CD36 blood group))
- CEL (carboxyl ester lipase)
- CES1 (carboxylesterase 1)
- CETP (cholesteryl ester transfer protein)
- CPT1A (carnitine palmitoyltransferase 1A)
- CPT1B (carnitine palmitoyltransferase 1B)
- CPT2 (carnitine palmitoyltransferase 2)
- DGAT1 (diacylglycerol O-acyltransferase 1)
- DGAT2 (diacylglycerol O-acyltransferase 2)
- LIPA (lipase A, lysosomal acid type)
- LIPC (lipase C, hepatic type)
- LIPE (lipase E, hormone sensitive type)
- LIPF (lipase F, gastric type)
- LIPG (lipase G, endothelial type)
- LPL (lipoprotein lipase)
- MGLL (monoglyceride lipase)
- MOGAT1 (monoacylglycerol O-acyltransferase 1)
- MOGAT2 (monoacylglycerol O-acyltransferase 2)
- MOGAT3 (monoacylglycerol O-acyltransferase 3)
- MTTP (microsomal triglyceride transfer protein)
- P4HB (prolyl 4-hydroxylase subunit beta)
- PLB1 (phospholipase B1)
- PNLIP (pancreatic lipase)
- PNLIPRP1 (pancreatic lipase related protein 1)
- PNLIPRP2 (pancreatic lipase related protein 2 (gene/pseudogene))
- PNPLA3 (patatin like domain 3, 1-acylglycerol-3-phosphate O-acyltransferase)
- PNPLA4 (patatin like domain 4, phospholipase and triacylglycerol lipase)
- SLC27A1 (solute carrier family 27 member 1)

Gene set: TG(24:1(15Z)/22:0/22:2(13Z,16Z))
Link: http://www.hmdb.ca/metabolites/HMDB52003
